Organism: Bos taurus
Source: Gene Ontology annotations
Aspect: biological process
Evidence codes: IBA biological aspect of ancestor; IEA electronic annotation; ISS sequence or structural similarity

Genes annotated directly (8):
- CTSK (cathepsin K): involved in, IEA
- CTSS (cathepsin S): involved in, IEA
- CTSV (cathepsin V): involved in, ISS
- MMP13 (matrix metallopeptidase 13): involved in, IBA; IEA; ISS
- MMP2 (matrix metallopeptidase 2): involved in, IBA; IEA
- MMP9 (matrix metallopeptidase 9): involved in, IBA; IEA
- MRC2 (mannose receptor C-type 2): involved in, IEA
- Q29463: involved in, ISS

Genes annotated directly: involved in, IBA (15):
- MMP17 (matrix metallopeptidase 17)
- MMP8 (matrix metallopeptidase 8)
- MMP7 (matrix metallopeptidase 7)
- MMP1 (matrix metallopeptidase 1)
- MMP16 (matrix metallopeptidase 16)
- MMP20 (matrix metallopeptidase 20)
- MMP23 (matrix metallopeptidase 23)
- MMP14 (matrix metallopeptidase 14)
- MMP12 (matrix metallopeptidase 12)
- MMP24 (matrix metallopeptidase 24)
- MMP25 (matrix metallopeptidase 25)
- LOC112441463 (interstitial collagenase)
- MMP3 (matrix metallopeptidase 3)
- MMP15 (matrix metallopeptidase 15)
- MMP27 (matrix metallopeptidase 27)

GO term: collagen catabolic process
The proteolytic chemical reactions and pathways resulting in the breakdown of collagen in the extracellular matrix, usually carried out by proteases secreted by nearby cells.
Identifier: GO:0030574
Synonyms: collagen breakdown; collagen catabolism; collagen degradation
Parent terms: is a catabolic process; is a collagen metabolic process
